MutLalpha complex
Drosophila melanogaster, Gene Ontology annotations

A heterodimer involved in the recognition of base-base and small insertion/deletion mismatches. In human the complex consists of two subunits, MLH1 and PMS2.

Identifier: GO:0032389
Synonyms: MLH1/PMS2 complex; MutL-alpha complex
Parent terms: is a mismatch repair complex; is a nuclear protein-containing complex
Aspect: cellular component
Evidence codes: IBA biological aspect of ancestor

Genes annotated directly (2):
- Pms2 (Pms2): part of, IBA
- Mlh1 (Mlh1): part of, IBA
